Disease: Acromegaly
Species: Homo sapiens
Database: DisGeNET, curated associations
UMLS: C0001206
Class: Disease or Syndrome

Associated genes (5):
- GH1 (growth hormone 1): score 0.40; CTD; 7 papers
- IGF1 (insulin like growth factor 1): score 0.40; CTD; 4 papers
- AIP (AHR interacting HSP90 co-chaperone): score 0.40; ORPHANET; 4 papers
- GNAS (GNAS complex locus): score 0.35; CTD; 1 papers
- GPR101 (G protein-coupled receptor 101): score 0.35; ORPHANET; 1 papers
